Organism: Homo sapiens
Source: Probes & Drugs

Targets (73):
- MAPK1 (mitogen-activated protein kinase 1): biochemical pActivity 4.7
- CYP1A2 (cytochrome P450 family 1 subfamily A member 2): biochemical pActivity 4.5
- SCN4A (sodium voltage-gated channel alpha subunit 4): biochemical pActivity 6.01
- OPRM1 (opioid receptor mu 1): biochemical pActivity 6.01
- CATSPER1 (cation channel sperm associated 1): inhibitor; biochemical pActivity 4.45
- CACNB3 (calcium voltage-gated channel auxiliary subunit beta 3): cellular pActivity 6.0
- KMT2A (lysine methyltransferase 2A): biochemical pActivity 4.8
- CACNA1D (calcium voltage-gated channel subunit alpha1 D): biochemical pActivity 5.16
- LMNA (lamin A/C): biochemical pActivity 4.7
- ABCB11 (ATP binding cassette subfamily B member 11): biochemical pActivity 4.6
- CHRM2 (cholinergic receptor muscarinic 2): biochemical pActivity 5.42
- GMNN (geminin DNA replication inhibitor): biochemical pActivity 4.5
- CYP2C19 (cytochrome P450 family 2 subfamily C member 19): biochemical pActivity 5.88
- CATSPER2 (cation channel sperm associated 2): inhibitor; biochemical pActivity 4.45
- DRD3 (dopamine receptor D3): biochemical pActivity 6.08
- FFP: biochemical pActivity 4.25
- SCN7A (sodium voltage-gated channel alpha subunit 7): biochemical pActivity 6.01
- SLC6A3 (solute carrier family 6 member 3): biochemical pActivity 5.02
- MEN1 (menin 1): biochemical pActivity 4.8
- DRD1 (dopamine receptor D1): biochemical pActivity 5.0
- CACNA1I (calcium voltage-gated channel subunit alpha1 I): inhibitor, antagonist; biochemical pActivity 5.8
- CATSPER3 (cation channel sperm associated 3): inhibitor; biochemical pActivity 4.45
- CACNB4 (calcium voltage-gated channel auxiliary subunit beta 4): inhibitor
- CHRM1 (cholinergic receptor muscarinic 1): biochemical pActivity 4.6; cellular pActivity 4.75
- CATSPER4 (cation channel sperm associated 4): inhibitor; biochemical pActivity 4.45
- ORAI1 (ORAI calcium release-activated calcium modulator 1): cellular pActivity 4.28
- KCNH2 (potassium voltage-gated channel subfamily H member 2): biochemical pActivity 5.85; cellular pActivity 5.89
- NPSR1 (neuropeptide S receptor 1): biochemical pActivity 5.0
- RORC (RAR related orphan receptor C): biochemical pActivity 4.65
- FTL (ferritin light chain): biochemical pActivity 4.7
- KCNK9 (potassium two pore domain channel subfamily K member 9): cellular pActivity 4.61
- CACNA1C (calcium voltage-gated channel subunit alpha1 C): inhibitor, antagonist; biochemical pActivity 4.9; cellular pActivity 5.51
- SLC6A4 (solute carrier family 6 member 4): biochemical pActivity 4.64
- CYP2D6 (cytochrome P450 family 2 subfamily D member 6 (gene/pseudogene)): biochemical pActivity 6.5
- CACNA1A (calcium voltage-gated channel subunit alpha1 A): antagonist; biochemical pActivity 6.5
- CACNA1E (calcium voltage-gated channel subunit alpha1 E): blocker; biochemical pActivity 6.4
- ADRA2A (adrenoceptor alpha 2A): biochemical pActivity 4.63
- CYP2J2 (cytochrome P450 family 2 subfamily J member 2): biochemical pActivity 5.67
- NFO: biochemical pActivity 5.35
- MTOR (mechanistic target of rapamycin kinase): cellular pActivity 4.88
- ANO1 (anoctamin 1): inhibitor
- THPO (thrombopoietin): biochemical pActivity 4.9
- CYP2C9 (cytochrome P450 family 2 subfamily C member 9): biochemical pActivity 4.55
- SCN10A (sodium voltage-gated channel alpha subunit 10): biochemical pActivity 6.01
- CACNA1G (calcium voltage-gated channel subunit alpha1 G): inhibitor, antagonist; biochemical pActivity 6.3; cellular pActivity 6.08
- HTT (huntingtin): biochemical pActivity 5.1
- MAPT (microtubule associated protein tau): biochemical pActivity 5.35
- ADORA3 (adenosine A3 receptor): biochemical pActivity 4.84
- ABCB1 (ATP binding cassette subfamily B member 1): biochemical pActivity 5.82; cellular pActivity 5.8
- CACNB1 (calcium voltage-gated channel auxiliary subunit beta 1): inhibitor
- SLC6A2 (solute carrier family 6 member 2): biochemical pActivity 4.69
- SCN11A (sodium voltage-gated channel alpha subunit 11): biochemical pActivity 6.01
- ABCB1B: cellular pActivity 5.0
- TBXA2R (thromboxane A2 receptor): cellular pActivity 4.66
- SCN9A (sodium voltage-gated channel alpha subunit 9): biochemical pActivity 6.3; cellular pActivity 6.3
- PMP22 (peripheral myelin protein 22): biochemical pActivity 4.72
- SCN3A (sodium voltage-gated channel alpha subunit 3): biochemical pActivity 6.01
- TP53 (tumor protein p53): biochemical pActivity 4.65
- CACNA1S (calcium voltage-gated channel subunit alpha1 S): biochemical pActivity 5.16
- CYP3A4 (cytochrome P450 family 3 subfamily A member 4): biochemical pActivity 6.5
- SCN5A (sodium voltage-gated channel alpha subunit 5): biochemical pActivity 6.3; cellular pActivity 6.18
- CACNB2 (calcium voltage-gated channel auxiliary subunit beta 2): inhibitor
- CACNA1B (calcium voltage-gated channel subunit alpha1 B): biochemical pActivity 5.87; cellular pActivity 6.38
- HTR1A (5-hydroxytryptamine receptor 1A): biochemical pActivity 6.13
- CACNA1H (calcium voltage-gated channel subunit alpha1 H): blocker, inhibitor; biochemical pActivity 6.55; cellular pActivity 6.82
- ALOX15 (arachidonate 15-lipoxygenase): biochemical pActivity 4.4
- SCN8A (sodium voltage-gated channel alpha subunit 8): biochemical pActivity 6.01
- ABCB1A: cellular pActivity 5.13
- HIF1A (hypoxia inducible factor 1 subunit alpha): biochemical pActivity 4.6
- SCN1A (sodium voltage-gated channel alpha subunit 1): biochemical pActivity 6.01
- ADRA1A (adrenoceptor alpha 1A): cellular pActivity 5.2
- SCN2A (sodium voltage-gated channel alpha subunit 2): biochemical pActivity 6.3; cellular pActivity 6.3
- CACNA1F (calcium voltage-gated channel subunit alpha1 F): biochemical pActivity 6.81; cellular pActivity 6.29

Compound: mibefradil
